# L-isoleucine:2-oxoglutarate transaminase activity

Organism: Dictyostelium discoideum
Source: Gene Ontology annotations
Aspect: molecular function
Evidence codes: IBA biological aspect of ancestor; IEA electronic annotation; ISS sequence or structural similarity

Catalysis of the reaction: L-isoleucine + 2-oxoglutarate = (S)-3-methyl-2-oxopentanoate + L-glutamate.

Genes annotated directly (1):
- bcaA (branched-chain amino acid aminotransferase): enables, ISS; IBA; IEA

Identifier: GO:0052656
Synonyms: L-isoleucine aminotransferase activity; L-isoleucine-2-oxoglutarate transaminase activity
Parent terms: is a branched-chain-amino-acid:2-oxoglutarate transaminase activity
